GO term: S-adenosylmethionine biosynthetic process
Species: Dictyostelium discoideum
Database: Gene Ontology annotations
Description: The chemical reactions and pathways resulting in the formation of S-adenosylmethionine, S-(5'-adenosyl)-L-methionine, an important intermediate in one-carbon metabolism.
Identifier: GO:0006556
Synonyms: S-adenosyl methionine biosynthesis; S-adenosyl methionine biosynthetic process; S-adenosylmethionine anabolism; S-adenosylmethionine biosynthesis; S-adenosylmethionine formation; S-adenosylmethionine synthesis
Parent terms: is a sulfur compound biosynthetic process; is a S-adenosylmethionine metabolic process
Aspect: biological process
Evidence codes: IBA biological aspect of ancestor; IEA electronic annotation; ISS sequence or structural similarity

Genes annotated directly (2):
- metK (S-adenosylmethionine synthetase): involved in, IEA; IBA
- DDB_G0280135 (methionine adenosyltransferase regulatory beta subunit): acts upstream of or within, ISS | involved in, IBA; IEA
